Organism: Macaca mulatta
Source: Gene Ontology annotations
Aspect: cellular component
Further genes annotated only to more specific terms: 1759
Evidence codes: IEA electronic annotation

Genes annotated directly (2):
- EXT2 (exostosin glycosyltransferase 2): is active in, IEA
- EXT1 (exostosin glycosyltransferase 1): is active in, IEA

Genes annotated directly: part of, IEA (35):
- HSD17B10 (hydroxysteroid 17-beta dehydrogenase 10)
- FKTN (fukutin)
- GYS1 (glycogen synthase 1)
- SUCLA2 (succinate-CoA ligase ADP-forming subunit beta)
- ST13 (ST13 Hsp70 interacting protein)
- UQCRC1 (ubiquinol-cytochrome c reductase core protein 1)
- DNMT3L (DNA methyltransferase 3 like)
- RNF168 (ring finger protein 168)
- UXS1 (UDP-glucuronate decarboxylase 1)
- NEU2 (neuraminidase 2)
- DNMT3A (DNA methyltransferase 3 alpha)
- ARID5B (AT-rich interaction domain 5B)
- PLOD1 (procollagen-lysine,2-oxoglutarate 5-dioxygenase 1)
- RXYLT1 (ribitol xylosyltransferase 1)
- RTCB (RNA 2',3'-cyclic phosphate and 5'-OH ligase)
- PLAA (phospholipase A2 activating protein)
- PHF2 (PHD finger protein 2)
- FKRP (fukutin related protein)
- PCCA (propionyl-CoA carboxylase subunit alpha)
- TRNT1 (tRNA nucleotidyl transferase 1)
- TSLIG1 (tRNA splicing ligase complex subunit 1)
- PCCB (propionyl-CoA carboxylase subunit beta)
- SUCLG1 (succinate-CoA ligase GDP/ADP-forming subunit alpha)
- CALM3 (calmodulin 3)
- PMPCB (peptidase, mitochondrial processing subunit beta)
- A0A1D5Q1A9
- GYG1 (glycogenin 1)
- DECR1 (2,4-dienoyl-CoA reductase 1)
- P3H3 (prolyl 3-hydroxylase 3)
- TRMT10C (tRNA methyltransferase 10C, mitochondrial RNase P subunit)
- DNMT3B (DNA methyltransferase 3 beta)
- QPRT (quinolinate phosphoribosyltransferase)
- LPL (lipoprotein lipase)
- PPCS (phosphopantothenoylcysteine synthetase)
- GRHPR (glyoxylate and hydroxypyruvate reductase)

GO term: catalytic complex
A protein complex which is capable of catalytic activity.
Identifier: GO:1902494
Synonyms: enzyme complex
Parent terms: is a protein-containing complex
Child terms with annotated genes: phosphopyruvate hydratase complex (5); histone deacetylase complex (77); classical-complement-pathway C3/C5 convertase complex (10); telomerase holoenzyme complex (17); fatty acid synthase complex (1); proteasome core complex (20); calcium- and calmodulin-dependent protein kinase complex (5); guanylate cyclase complex, soluble (3); 1-alkyl-2-acetylglycerophosphocholine esterase complex (3); phenylalanine-tRNA ligase complex (2); DNA topoisomerase type II (double strand cut, ATP-hydrolyzing) complex (1); endopeptidase Clp complex (1); aminoacyl-tRNA synthetase multienzyme complex (11); glutamate-cysteine ligase complex (2); dynein complex (41); beta-catenin destruction complex (11); glutamyl-tRNA(Gln) amidotransferase complex (3); Elg1 RFC-like complex (3); box H/ACA snoRNP complex (4); SUMO activating enzyme complex (2); ribonuclease H2 complex (4); DNA helicase complex (4); elongator holoenzyme complex (6); tricarboxylic acid cycle heteromeric enzyme complex (14); proton-transporting ATP synthase complex (27); mRNA editing complex (4); tRNA-specific adenosine-34 deaminase complex (1); cytochrome complex (39); gamma-secretase complex (7); catalytic step 1 spliceosome (61); catalytic step 2 spliceosome (105); tRNA-splicing ligase complex (8); ripoptosome (5); ubiquinone biosynthesis complex (4); nonsense-mediated decay complex (1); glucosidase complex (2); phosphatase complex (58); ATPase complex (144); methylcrotonoyl-CoA carboxylase complex (2); endonuclease complex (45); exoribonuclease complex (25); GTPase complex (43); peptidase complex (126); beta-N-acetylhexosaminidase complex (2); oxidoreductase complex (156); transferase complex (902); DNA repair complex (26)
